Organism: Xenopus laevis
Source: Alliance of Genome Resources curated wild-type expression

Genes expressed here (2):
- aqp10.L (aquaporin 10 L homeolog): (adult frog stage, RNA in situ) PMID:12192003
- cebpa.L (CCAAT enhancer binding protein alpha L homeolog): (NF stage 65 to 66, RNA in situ) PMID:1525039; (NF stage 55 to 58, RNA in situ) PMID:1525039

Structure: adipose tissue
Connective tissue in which fat is stored.
Identifier: XAO:0003049
Parent terms: is a tissue
